# RP11-313D6.4

Organism: Homo sapiens
Source: miEAA, NPInter mature

microRNAs (1):
- hsa-miR-106a-3p
